response to carbon dioxide
Homo sapiens, Gene Ontology annotations

Any process that results in a change in state or activity of a cell or an organism (in terms of movement, secretion, enzyme production, gene expression, etc.) as a result of a carbon dioxide (CO2) stimulus.

Identifier: GO:0010037
Parent terms: is a response to oxygen-containing compound
Child terms with annotated genes: cellular response to carbon dioxide (2)
Aspect: biological process
Evidence codes: IEA electronic annotation

Genes annotated directly (1):
- F7 (coagulation factor VII): involved in, IEA

Further genes annotated to more specific terms (2):
TRPA1, ADCY10
